Organism: Homo sapiens
Source: miEAA, GO Annotations indirect mature

microRNAs (146):
- hsa-miR-10b-5p
- hsa-miR-1202
- hsa-miR-1207-5p
- hsa-miR-122-3p
- hsa-miR-1227-3p
- hsa-miR-122b-3p
- hsa-miR-1252-3p
- hsa-miR-1256
- hsa-miR-1271-3p
- hsa-miR-1275
- hsa-miR-128-3p
- hsa-miR-136-3p
- hsa-miR-140-5p
- hsa-miR-145-5p
- hsa-miR-148a-3p
- hsa-miR-148b-3p
- hsa-miR-152-3p
- hsa-miR-197-3p
- hsa-miR-1976
- hsa-miR-203a-3p
- hsa-miR-21-3p
- hsa-miR-212-3p
- hsa-miR-221-3p
- hsa-miR-223-3p
- hsa-miR-2355-5p
- hsa-miR-25-3p
- hsa-miR-27a-3p
- hsa-miR-27b-3p
- hsa-miR-3064-3p
- hsa-miR-31-3p
- hsa-miR-3121-5p
- hsa-miR-3145-5p
- hsa-miR-3161
- hsa-miR-3194-3p
- hsa-miR-3194-5p
- hsa-miR-3199
- hsa-miR-32-5p
- hsa-miR-320e
- hsa-miR-324-3p
- hsa-miR-329-3p
- hsa-miR-335-3p
- hsa-miR-335-5p
- hsa-miR-338-3p
- hsa-miR-339-5p
- hsa-miR-3613-3p
- hsa-miR-3614-5p
- hsa-miR-3619-3p
- hsa-miR-362-3p
- hsa-miR-363-3p
- hsa-miR-365a-3p
- hsa-miR-365a-5p
- hsa-miR-365b-5p
- hsa-miR-3662
- hsa-miR-367-3p
- hsa-miR-3689d
- hsa-miR-371a-5p
- hsa-miR-376a-5p
- hsa-miR-3929
- hsa-miR-3941
- hsa-miR-3972
- hsa-miR-4258
- hsa-miR-4270
- hsa-miR-4271
- hsa-miR-4279
- hsa-miR-4289
- hsa-miR-432-3p
- hsa-miR-4436b-5p
- hsa-miR-4438
- hsa-miR-4441
- hsa-miR-4478
- hsa-miR-4525
- hsa-miR-4528
- hsa-miR-455-5p
- hsa-miR-4665-5p
- hsa-miR-4693-3p
- hsa-miR-4698
- hsa-miR-4707-3p
- hsa-miR-4722-3p
- hsa-miR-4723-5p
- hsa-miR-4725-3p
- hsa-miR-4760-5p
- hsa-miR-4763-3p
- hsa-miR-4764-3p
- hsa-miR-4776-5p
- hsa-miR-4789-5p
- hsa-miR-488-3p
- hsa-miR-5003-5p
- hsa-miR-5004-3p
- hsa-miR-5010-5p
- hsa-miR-505-3p
- hsa-miR-508-5p
- hsa-miR-510-3p
- hsa-miR-513a-5p
- hsa-miR-5189-3p
- hsa-miR-5193
- hsa-miR-539-5p
- hsa-miR-550a-3-5p
- hsa-miR-550a-5p
- hsa-miR-550b-2-5p
- hsa-miR-5698
- hsa-miR-591
- hsa-miR-599
- hsa-miR-603
- hsa-miR-625-5p
- hsa-miR-6502-3p
- hsa-miR-653-5p
- hsa-miR-6715a-3p
- hsa-miR-6715b-3p
- hsa-miR-6727-3p
- hsa-miR-6728-3p
- hsa-miR-6747-3p
- hsa-miR-6751-5p
- hsa-miR-6754-5p
- hsa-miR-6757-3p
- hsa-miR-6778-3p
- hsa-miR-6780b-5p
- hsa-miR-6789-3p
- hsa-miR-6796-3p
- hsa-miR-6803-5p
- hsa-miR-6808-5p
- hsa-miR-6834-3p
- hsa-miR-6851-5p
- hsa-miR-6865-3p
- hsa-miR-6870-5p
- hsa-miR-6872-3p
- hsa-miR-6893-5p
- hsa-miR-6894-5p
- hsa-miR-7-5p
- hsa-miR-7109-5p
- hsa-miR-7111-5p
- hsa-miR-7151-3p
- hsa-miR-7154-3p
- hsa-miR-765
- hsa-miR-766-5p
- hsa-miR-7844-5p
- hsa-miR-7847-3p
- hsa-miR-7850-5p
- hsa-miR-7854-3p
- hsa-miR-8052
- hsa-miR-8061
- hsa-miR-8485
- hsa-miR-9-5p
- hsa-miR-92a-3p
- hsa-miR-92b-3p
- hsa-miR-93-5p
- hsa-miR-940

microRNA set: cornea development in camera-type eye (GO:0061303)
